GO term: enzyme-linked receptor protein signaling pathway
Species: Danio rerio
Database: Gene Ontology annotations
Description: The series of molecular signals initiated by an extracellular ligand binding to a receptor on the surface of the target cell, where the receptor possesses catalytic activity or is closely associated with an enzyme such as a protein kinase, and ending with the regulation of a downstream cellular process, e.g. transcription.
Identifier: GO:0007167
Synonyms: enzyme linked receptor protein signaling pathway; enzyme linked receptor protein signalling pathway
Parent terms: is a cell surface receptor signaling pathway
Child terms with annotated genes: receptor guanylyl cyclase signaling pathway (7); cell surface receptor protein tyrosine kinase signaling pathway (167); cell surface receptor protein serine/threonine kinase signaling pathway (59)
Aspect: biological process
Evidence codes: IBA biological aspect of ancestor

Genes annotated directly (2):
- cnksr2b (connector enhancer of kinase suppressor of Ras 2b): involved in, IBA
- si:ch211-26b3.4 (si:ch211-26b3.4): involved in, IBA

Further genes annotated to more specific terms (232):
acvr1ba, zdhhc13, erbb3b, ccbe1, ephb3a, mertka, epha4b, acvr2bb, akt1s1, si:ch73-340m8.2, garem1, ltk, ntrk3a, tmem100a, gsk3bb, ephb4a, ntrk2b, tbx2b, tyk2, gata3, ephb2b, jak3, bcar1, tek, si:ch73-383l1.1,
ror2, ephb6, pik3r3b, ephb1, flt4, tgfb5, efnb3a, kitb, grb10b, socs5b, fgf8b, eng, efna4, npr1b, fgf19, kif16ba, smad6a, shc2, fynb, jak1, irs1, artna, epha6, hck, fyna,
rasa1a, irs2b, fgf8a, fgfr1b, pdgfbb, csf1ra, gigyf1a, tgfb3, churc1, ddr1, kita, si:ch211-284e13.4, epha2b, csf1rb, pdgfra, gucy2g, acvr1c, tgfbr2a, fgf17, si:ch73-335l21.1, pappaa, epha7, frk, efnb2a, runx2b,
ntrk2a, zeb2a, akt3b, itgb5, efna3a, srms, ek1, acvr2aa, fgf3, acvr2ab, pdgfc, igf1ra, efna2b, igf1rb, gdf15, gdf6a, nck1b, bmpr2a, ntf4, fgfr4, inppl1a, gdf3, scube1, gng2, shc1,
pik3r3a, frs3, bmpr1ba, gucy2d, fgfr3, ddr2a, kdr, pdgfaa, sulf2a, tgfb1b, tdgf1, ltbp3, hgfa, ntf3, gdf6b, gdf10a, efna5a, gdnfb, tp53, nrp1a, yes1, ptk2ba, alk, abl2, si:dkey-171c9.3,
ngfa, smad2, bmp8a, fgfbp1a, src, zyx, insra, irs2a, fcho1, runx1, epgn, epha4l, erbb4a, ryk, prex1, tgfbr2l, nrtn, rspo1, akap11, foxh1, npr2, smad5, mstnb, rgmd, cnpy1,
gdnfa, scube3, acvr1bb, efs, ngfb, ephb3b, gdf7, tgfbr2b, si:ch211-167j9.5, anks1b, frs2a, smad9, nppc, nppa, mst1ra, fgf1a, clnk, tyro3, ephb2a, nrg3a, mst1rb, bmp7b, si:dkey-16j16.4, irs4a, sack1a,
acvrl1, vegfaa, ephb4b, sulf2b, scube2, stxbp4, smad10a, kdrl, ddr2l, smad1, epha3, sh2b2, pdgfrb, ros1, tgfa, gdf2, abl1, c2cd5, irs4b, ntrk1, fgfr2, gsk3ba, bcar3, fgf16, wfikkn1,
ptk6a, zdhhc16a, nppb, samd12, acvr1l, ntrk3b, epha4a, tradd, pik3r1, blk, sh2b3, ddr2b, efna2a, smad4a, inha, cpne3, btc, bmpr1ab, erbb3a, nck1a, nrg1, gigyf2, efna5b, si:ch73-40a2.1, rgma,
epha8, ecsit, frs2b, erbb4b, stat3, ext2, fgfr1a
